Organism: Candida albicans SC5314
Source: Gene Ontology annotations
Aspect: cellular component
Evidence codes: IBA biological aspect of ancestor; IEA electronic annotation

Genes annotated directly (2):
- CAALFM_CR00370WA (cullin): part of, IEA
- HRT1: part of, IBA

Further genes annotated to more specific terms (37):
CAALFM_C405340WA, TUP1, FGR51, CAALFM_C304870WA, CAALFM_C302770CA, CAALFM_CR10610CA, CDC20, CAALFM_C107220WA, UBC4, CAALFM_C106200WA, GRR1, CDC4, TIP120, CDC23, CTA6, CAALFM_C401470WA, RTT101, CAALFM_C703140WA, RUB1, CAALFM_C306810WA, CAALFM_C602300CA, SKP1, CDC27, AMN1, CAALFM_C500060CA,
CAALFM_C107850CA, CKS1, RAD7, CAALFM_C501530CA, CAALFM_C104960CA, APC1, CAALFM_C300380CA, ESC4, CDH1, CAALFM_CR03560WA, CAALFM_C405220CA, CDC53

GO term: cullin-RING ubiquitin ligase complex
Any ubiquitin ligase complex in which the catalytic core consists of a member of the cullin family and a RING domain protein; the core is associated with one or more additional proteins that confer substrate specificity.
Identifier: GO:0031461
Synonyms: CRL complex; cullin complex
Parent terms: is a ubiquitin ligase complex
Child terms with annotated genes: anaphase-promoting complex (16); SCF ubiquitin ligase complex (20); Cul3-RING ubiquitin ligase complex (1); Cul8-RING ubiquitin ligase complex (1); Cul4-RING E3 ubiquitin ligase complex (2)
